GO term: protein-cysteine S-myristoyltransferase activity
Species: Macaca mulatta
Database: Gene Ontology annotations
Description: Catalysis of the transfer of a myristoyl (systematic name, tetradecanoyl) group to a sulfur atom on a cysteine residue of a protein molecule in the reaction: tetradecanoyl-CoA + L-cysteinyl-[protein] = CoA + S-tetradecanoyl-L-cysteinyl-[protein].
Identifier: GO:0019705
Parent terms: is a myristoyltransferase activity; is a protein-cysteine S-acyltransferase activity
Aspect: molecular function
Evidence codes: IEA electronic annotation

Genes annotated directly (1):
- ZDHHC2 (zinc finger DHHC-type palmitoyltransferase 2): enables, IEA
